# photoreceptor outer segment degeneration

Organism: Mus musculus (genes given as human orthologs)
Source: Harmonizome dataset MPO Gene-Phenotype Associations
Set type: phenotype
Association: gene-phenotype associations from phenotyping studies of knockout mice
Measurement: association by various assays depending on phenotype

retrogressive pathologic change in the photoreceptor region that is rich in the visual pigment rhodopsin (Mammalian Phenotype Ontology, MP_0008584)

Genes (14):
- ABCA4 (ATP binding cassette subfamily A member 4)
- ASIC3 (acid sensing ion channel subunit 3)
- BBS12 (Bardet-Biedl syndrome 12)
- CEP290 (centrosomal protein 290)
- CLCN3 (Cl-/H+ antiporter 3)
- CRB1 (crumbs cell polarity complex component 1)
- LDLR (low density lipoprotein receptor)
- MERTK (MER proto-oncogene, tyrosine kinase)
- NDP (norrin cystine knot growth factor NDP)
- PDE6G (phosphodiesterase 6G)
- PROM1 (prominin 1)
- RPE65 (retinoid isomerohydrolase RPE65)
- SLC4A7 (solute carrier family 4 member 7)
- TUB (TUB bipartite transcription factor)

Link: http://www.informatics.jax.org/searches/Phat.cgi?id=MP:0008584
